Organism: Homo sapiens
Source: Enrichr library MAGMA Drugs and Diseases
Set type: genes mapped to variants associated with a trait
Resource: https://github.com/nybell/drugsets/tree/main/DATA/GENESETS

Genes (9):
TYK2, PTPN6, STAT5A, PKN1, YES1, JAK3, JAK2, JAK1, STAT5B

Set: Tofacitinib
